Organism: Saccharomyces cerevisiae
Source: YeastCyc, ConsensusPathDB

Genes (36):
- QCR6 (ubiquinol--cytochrome-c reductase subunit 6)
- COX3 (cytochrome c oxidase subunit 3)
- COX23 (Cox23p)
- QCR9 (ubiquinol--cytochrome-c reductase subunit 9)
- SDH2 (succinate dehydrogenase iron-sulfur protein subunit SDH2)
- SDH4 (succinate dehydrogenase membrane anchor subunit SDH4)
- NDI1 (NADH-ubiquinone reductase (H(+)-translocating) NDI1)
- COX2 (cytochrome c oxidase subunit 2)
- SDH9 (succinate dehydrogenase SDH9)
- QCR2 (ubiquinol--cytochrome-c reductase subunit 2)
- COX1 (cytochrome c oxidase subunit 1)
- RIP1 (ubiquinol--cytochrome-c reductase catalytic subunit RIP1)
- COX11 (Cox11p)
- COX16 (Cox16p)
- COX13 (cytochrome c oxidase subunit VIa)
- COX9 (cytochrome c oxidase subunit VIIa)
- COR1 (ubiquinol--cytochrome-c reductase subunit COR1)
- NDE2 (NADH-ubiquinone reductase (H(+)-translocating) NDE2)
- NDE1 (NADH-ubiquinone reductase (H(+)-translocating) NDE1)
- COX19 (Cox19p)
- SDH3 (succinate dehydrogenase cytochrome b subunit SDH3)
- COX7 (cytochrome c oxidase subunit VII)
- QCR7 (ubiquinol--cytochrome-c reductase subunit 7)
- COX4 (cytochrome c oxidase subunit IV)
- COX5A (cytochrome c oxidase subunit Va)
- QCR10 (ubiquinol--cytochrome-c reductase subunit 10)
- COB (cytochrome b)
- COX20 (Cox20p)
- SDH1 (succinate dehydrogenase flavoprotein subunit SDH1)
- COX12 (cytochrome c oxidase subunit VIb)
- COX6 (cytochrome c oxidase subunit VI)
- COX8 (cytochrome c oxidase subunit VIII)
- COX5B (cytochrome c oxidase subunit Vb)
- COX18 (membrane insertase COX18)
- QCR8 (ubiquinol--cytochrome-c reductase subunit 8)
- CYT1 (ubiquinol--cytochrome-c reductase catalytic subunit CYT1)

Pathway: aerobic respiration (cytochrome c)
